Organism: Homo sapiens
Source: CellMarker 2.0
Tissue: Blood
Condition: normal

Marker genes (4):
- ARL14 (ARF like GTPase 14): review (PMID 30573655)
- DGKQ (diacylglycerol kinase theta): review (PMID 30573655)
- KPNA4 (karyopherin subunit alpha 4): review (PMID 30573655)
- NAB1 (NGFI-A binding protein 1): review (PMID 30573655)

Cell type: Immune cells, Blood
Papers: Genome-wide meta-analysis reveals shared new loci in systemic seropositive rheumatic diseases. Annals of the rheumatic diseases 2019 (PMID 30573655)
